# Alpha-defensins

Organism: Homo sapiens
Source: Harmonizome dataset Reactome Pathways 2014
Set type: pathway

Genes (9):
- ART1 (ADP-ribosyltransferase 1)
- CD4 (CD4 molecule)
- DEFA1 (defensin alpha 1)
- DEFA3 (defensin alpha 3)
- DEFA4 (defensin alpha 4)
- DEFA5 (defensin alpha 5)
- DEFA6 (defensin alpha 6)
- PRSS2 (serine protease 2)
- PRSS3 (serine protease 3)

Link: http://www.reactome.org/PathwayBrowser/#/R-HSA-1462054
